GO term: mitochondrial outer membrane
Species: Macaca mulatta
Database: Gene Ontology annotations
Description: The outer, i.e. cytoplasm-facing, lipid bilayer of the mitochondrial envelope.
Identifier: GO:0005741
Synonyms: mitochondrion outer membrane; outer mitochondrial membrane; outer mitochondrion membrane
Parent terms: is a mitochondrial membrane; is a organelle outer membrane
Child terms with annotated genes: cytoplasmic side of mitochondrial outer membrane (10); outer mitochondrial membrane protein complex (18)
Aspect: cellular component
Evidence codes: IBA biological aspect of ancestor; IEA electronic annotation; ISS sequence or structural similarity

Genes annotated directly (3):
- FUNDC2 (FUN14 domain containing 2): located in, IEA; ISS | is active in, IBA
- DAO (D-amino acid oxidase): colocalizes with, IEA
- MTCH2 (mitochondrial carrier 2): located in, IEA | is active in, IBA; IEA

Genes annotated directly: located in, IEA (112):
MTFR1L, SNN, MGST1, RSAD2, DNM1L, TOMM40L, PINK1, HK2, PGRMC1, CHDH, MAVS, ARAP1, OPA1, MYO19, MTARC1, ARMC10, UBC, STING1, HADHB, DNAJC11, PHB2, NEU4, NLRX1, CNR1, ACSL5,
MTARC2, MIMS2, GK2, PI4KB, LOC705001, HAX1, ATG9A, ATF2, ARMCX1, ARMCX2, AKAP1, SYNJ2BP, LOC717595, MTOR, ABCB6, TOMM5, BID, SERAC1, UBB, STAR, MTX2, ACSL1, PDE2A, AIFM2, SOX10,
MYOC, LRRK2, CCDC127, CYB5R3, WARS1, PLA2G2A, SLC44A2, MIGA1, SAMM50, PTRH2, MGST3, TOMM20, TAFAZZIN, LOC703921, TOMM34, QTRT2, SLC44A1, SPIRE1, TOMM22, MAOA, SLC8A3, STARD7, SARM1, HK1, CPT1C,
RTN4IP1, H9H2V1, USP30, UBE2D1, RMDN3, WASF1, FOXO3, A0A5F8A0I8, RPS6KB1, ACSL6, TOMM40, PGAM5, MUL1, TOMM20L, BAD, CPT1B, MOAP1, GK, NIPSNAP2, ARMCX3, TOMM7, ARMC12, MIGA2, SH3GLB1, SPART,
MAOB, CISD1, DMPK, CCND2, PDE2A3, EXD2, SPATA19, ARMC1, CPT1A, PPP1R15A, QTRT1, MTX3

Genes annotated directly: located in, IEA | is active in, IBA (17):
- VDAC3 (voltage dependent anion channel 3)
- BAK1 (BCL2 antagonist/killer 1)
- MFN2 (mitofusin 2)
- FATE1 (fetal and adult testis expressed 1)
- CISD2 (CDGSH iron sulfur domain 2)
- BCL2L1 (BCL2 like 1)
- RHOT2 (ras homolog family member T2)
- BNIP3L (BCL2 interacting protein 3 like)
- MIEF2 (mitochondrial elongation factor 2)
- MFN1 (mitofusin 1)
- BAX (BCL2 associated X, apoptosis regulator)
- RHOT1 (ras homolog family member T1)
- VDAC2 (voltage dependent anion channel 2)
- VAT1 (vesicle amine transport 1)
- VDAC1 (voltage dependent anion channel 1)
- MFF (mitochondrial fission factor)
- SPATA18 (spermatogenesis associated 18)

Genes annotated directly: located in, IEA | is active in, IEA (6):
- DELE1 (DAP3 binding cell death enhancer 1)
- FBXL4 (F-box and leucine rich repeat protein 4)
- GPAM (glycerol-3-phosphate acyltransferase, mitochondrial)
- MAPKAP1 (MAPK associated protein 1)
- PRKN (parkin RBR E3 ubiquitin protein ligase)
- ZNFX1 (zinc finger NFX1-type containing 1)

Genes annotated directly: is active in, IBA | located in, IEA (16):
ATAD1, A0A1D5QXT5, VPS13C, VPS13A, FUNDC1, PLD6, GDAP1, MIEF1, SLC25A46, MARCHF5, TOMM70, FIS1, MTCH1, KMO, LOC114675515, BCL2

Genes annotated directly: is active in, IEA (11):
- ACACB (acetyl-CoA carboxylase beta)
- ACSL4 (acyl-CoA synthetase long chain family member 4)
- ANGEL1 (angel homolog 1)
- BNIP1 (BCL2 interacting protein 1)
- COASY (Coenzyme A synthase)
- PLEC (plectin)
- PPTC7 (protein phosphatase targeting COQ7)
- TRABD (TraB domain containing)
- TRAF3IP3 (TRAF3 interacting protein 3)
- TSPO (translocator protein)
- UFL1 (UFM1 specific ligase 1)

Genes annotated directly: is active in, IBA (12):
- AGPAT4 (1-acylglycerol-3-phosphate O-acyltransferase 4)
- BCL2A1 (BCL2 related protein A1)
- BCL2L10 (BCL2 like 10)
- BNIP3 (BCL2 interacting protein 3)
- BOK (BCL2 family apoptosis regulator BOK)
- CYB5B (cytochrome b5 type B)
- LOC713572
- LPIN1 (lipin 1)
- MCL1 (MCL1 apoptosis regulator, BCL2 family member)
- MGARP (mitochondria localized glutamic acid rich protein)
- TSPO2 (translocator protein 2)
- VPS13D (vacuolar protein sorting 13 homolog D)

Further genes annotated to more specific terms (7):
HK3 GRK2 HKDC1 BECN1 GCK TOMM6 A0A5F7ZBG3
